# PMC2543934__F5

Organism: Homo sapiens
Source: Harmonizome dataset PFOCR Pathway Figure Associations 2024
Set type: pathway
Association: protein-pathway associations extracted from figures in published literature
Measurement: association by literature curation

PPARG in Type 1/Type 2 T (NK) cell differentiation (Pathway Figure Optical Character Recognition, )

Genes (7):
- STAT6 (signal transducer and activator of transcription 6)
- IL4R (interleukin 4 receptor)
- IFNGR2 (interferon gamma receptor 2)
- GATA3 (GATA binding protein 3)
- STAT1 (signal transducer and activator of transcription 1)
- STAT4 (signal transducer and activator of transcription 4)
- IL4 (interleukin 4)

Study: PMC2543934
Link: https://pfocr.wikipathways.org/figures/PMC2543934__F5.html
